Organelle biogenesis and maintenance
Homo sapiens, Harmonizome dataset Reactome Pathways 2024

Link: https://reactome.org/PathwayBrowser/#/R-HSA-1852241
Set type: pathway
Association: protein-pathway associations from curated pathways
Measurement: association by literature curation

Genes (293):
IFT88, NPHP4, IFT52, ATP5F1D, CCT3, MICOS10, CARM1, TUBB, NINL, GABPA, ARL6, IQCB1, ODF2, ATP5F1C, BBS4, KIF24, ATP5F1A, CCT5, TUBG1, IFT81, HSP90AA1, CAMK4, UNC119B, PCM1, DCTN1,
MTERF1, TFB2M, TUBA1B, TMEM11, IFT56, BBS5, EXOC2, CREB1, CHD9, TUBB4A, CEP57, TUBA4A, CEP131, BBS9, CNGA2, NCOA6, CHCHD6, PRKAA2, SMO, CCT2, KIF3B, SOD2, CYCS, NPHP1, NR1D1,
CEP72, RAB11A, RAB3IP, EXOC6, NEK2, TUBB8, ARL3, MAPRE1, ARF4, HAUS7, MTX1, NCOA1, SIRT3, PPARA, CRTC2, HELZ2, TCTN1, IFT80, TMEM216, DYNLL1, EXOC4, CNGB1, IFT38, PCNT, ATP5F1E,
ESRRA, TTC21B, TFAM, DYNC1H1, ATP5MC3, ATP5MK, SFI1, TTC8, IFT22, ATP5MF, ATAT1, DYNLT2, CRTC3, BBIP1, GLUD2, OFD1, DCTN2, SCLT1, ACTR1A, DMAC2L, SDCCAG8, MKKS, IFT20, DYNLT2B, TUBA3E,
CNTRL, CEP162, HDAC6, PRKACA, CCP110, ALAS1, BBS12, TCTN2, AHI1, TMEM67, ATP5F1B, RPGRIP1L, TCP1, NCOR1, SSBP1, SSTR3, CEP89, TFB1M, EXOC1, DYNC2H1, IFT57, CCT8, HAUS8, TUBA3C, PPARGC1B,
TUBAL3, LZTFL1, DYNC1I2, CREBBP, SIRT4, PPARGC1A, TRIP11, PKD1, TUBB8B, PRKAG3, EXOC7, CDK5RAP2, KIFAP3, BBS7, MEF2D, HAUS1, ATP5MC2, PAFAH1B1, TGS1, IFT46, CEP70, CEP41, MCHR1, CEP83, IFT74,
WDR35, CPAP, IFT122, CDK1, PRKAB1, TUBB1, CSNK1D, APOO, PRKAG2, KIF3A, ASAP1, CEP63, ATP5PF, WDR19, SIRT5, CEP78, CRTC1, ARL13B, CEP135, PRKAG1, SEPTIN2, NDE1, CEP250, NRF1, IMMT,
CLASP1, SMARCD3, PPP2R1A, DNAJC11, BBS10, C2CD3, DYNC2I1, DYNLRB2, TUBB6, DCTN3, PPRC1, TUBA8, YWHAE, B9D1, CEP76, RXRA, PRKAB2, EXOC3, HDAC3, CEP290, MARK4, INPP5E, ATP5MJ, CSNK1E, NPHP3,
TCTN3, CEP164, TUBA1C, ACSS2, IFT54, CCT4, ATP5MC1, GABPB1, PERM1, HCFC1, FBF1, CYS1, NCOA2, DYNLL2, CETN2, MKS1, GLUD1, MEF2C, MTX2, EXOC8, POLRMT, TTBK2, POLG2, PLK4, IFT70A,
ATP5PO, TBL1XR1, IFT172, CNGA4, RHO, PRKAR2B, MED1, APOOL, PLK1, HAUS3, GBF1, RP2, HAUS5, MAPK14, TUBA1A, TWNK, NEDD1, TNPO1, IDH2, KIF17, YWHAG, MAPK11, TUBB3, IFT140, TUBB2B,
KIF3C, HSPA9, ATP5MG, CKAP5, CHCHD3, HAUS4, ATP5PD, DYNLT5, TUBB2A, IFT27, ATF2, B9D2, CEP43, BBS1, MAPK12, DYNC2I2, ATP5PB, IFT43, CEP192, TUBB4B, ATP5ME, CEP152, DYNLRB1, HAUS2, IFT70B,
ALMS1, DYNC2LI1, SSNA1, RAB11FIP3, CEP97, RAB8A, HAUS6, TBL1X, CC2D2A, SAMM50, BBS2, MICOS13, AKAP9, IFT25, PDE6D, CALM1, PKD2, EXOC5
